Gene list: sec14l1
Species: Homo sapiens
Database: Harmonizome dataset GeneRIF Biological Term Annotations
Description: SEC14-like 1 (S. cerevisiae). The protein encoded by this gene belongs to the SEC14 cytosolic factor family. It has similarity to yeast SEC14 and to Japanese flying squid RALBP which suggests a possible role of the gene product in an intracellular transport system. Multiple alternatively spliced transcript variants have been found for this gene; some variants represent read-through transcripts that include exons from the upstream gene C17orf86. [provided by RefSeq, Feb 2011] (NCBI Entrez Gene Database, 6397)
Set type: biological term
Association: gene-biological term associations from literature-supported statements describing functions of genes
Measurement: association by literature curation

Genes (2):
RIGI SEC14L1
